microRNA set: negative regulation of actin nucleation (GO:0051126)
Species: Homo sapiens
Database: miEAA, GO Annotations indirect mature

microRNAs (29):
hsa-miR-1247-3p, hsa-miR-1292-3p, hsa-miR-1827, hsa-miR-1910-3p, hsa-miR-194-3p, hsa-miR-19a-3p, hsa-miR-19b-3p, hsa-miR-221-3p, hsa-miR-222-3p, hsa-miR-24-3p, hsa-miR-2467-3p, hsa-miR-3612, hsa-miR-377-5p, hsa-miR-4257, hsa-miR-4453, hsa-miR-4537, hsa-miR-4538, hsa-miR-455-3p, hsa-miR-4640-5p, hsa-miR-4726-5p, hsa-miR-5186, hsa-miR-6086, hsa-miR-615-3p, hsa-miR-6499-3p, hsa-miR-650,
hsa-miR-6508-3p, hsa-miR-6511a-5p, hsa-miR-6516-5p, hsa-miR-6807-5p
